Organism: Homo sapiens
Source: Harmonizome dataset GO Cellular Component Annotations 2023
Set type: cellular component
Association: gene-cellular component associations from curated gene annotations
Measurement: association by literature curation

Genes (7):
ANKFY1, APLP2, APPL1, CARMIL1, CARMIL2, CLIP1, MMP14

Gene list: pinosome
A membrane-bounded, uncoated intracellular vesicle formed by the process of pinocytosis. (Gene Ontology, GO_0044352)
Link: http://amigo.geneontology.org/amigo/term/GO:0044352
